# ZEB1 (zinc finger E-box binding homeobox 1)

Organism: Homo sapiens
Source: LncTarD

Positively regulated targets (3):
- HOTAIR (HOX transcript antisense RNA): Gastric cancer, cell proliferation(+);cell migration(+);cell invasion(+); PMID 28871949
- HCCL5: Hepatocellular carcinoma, transcriptional regulation, cell migration(+);cell viability(+);epithelial to mesenchymal transition(+); PMID 30482773
- LBX2-AS1 (LBX2 antisense RNA 1): Esophagus squamous cell carcinoma, transcriptional regulation, cell migration(+); PMID 30824187
